Organism: Homo sapiens
Source: Human Phenotype Ontology gene annotations

Genes with this phenotype in their diseases (3):
- COL2A1 (collagen type II alpha 1 chain): achondrogenesis type II (OMIM:200610)
- TRIP11 (thyroid hormone receptor interactor 11): achondrogenesis type IA (OMIM:200600)
- TRPV4 (transient receptor potential cation channel subfamily V member 4): metatropic dysplasia (OMIM:156530)

Phenotype: Crescent-shaped iliac bone
Deficient mineralization of the iliac wings, giving a paraglider/crescent shape to the iliac bone.
Identifier: HP:6000653
Synonyms: Crescent-shaped iliac wing; Paraglider shape iliac bone
Parent terms: is a Abnormal ilium morphology
